GO term: leukemia inhibitory factor signaling pathway
Species: Sus scrofa
Database: Gene Ontology annotations
Description: The series of molecular signals initiated by the binding of a leukemia inhibitory factor to its receptor on the surface of a target cell, and ending with the regulation of a downstream cellular process, e.g. transcription.
Identifier: GO:0048861
Synonyms: leukemia inhibitory factor signalling pathway
Parent terms: is a enzyme-linked receptor protein signaling pathway
Aspect: biological process
Evidence codes: IBA biological aspect of ancestor; IEA electronic annotation

Genes annotated directly (1):
- LIF (LIF interleukin 6 family cytokine): involved in, IBA; IEA

Genes annotated directly: involved in, IEA (4):
JAK1, JAK2, IL6ST, LIFR
